# X-linked nephrogenic diabetes insipidus

Organism: Xenopus laevis
Source: Alliance of Genome Resources disease annotations
Evidence codes: IEA electronic annotation

A nephrogenic diabetes insipidus that is characterized by the inability of the renal collecting ducts to absorb water in response to antidiuretic hormone and that has material basis in a mutation in the gene encoding the vasopressin V2 receptor (AVPR2) on chromosome Xq28.

Associated genes (3):
- avpr2.L (arginine vasopressin receptor 2 L homeolog): implicated via orthology, IEA based on AVPR2 (Hsa)
- avpr2.S (arginine vasopressin receptor 2 S homeolog): implicated via orthology, IEA based on AVPR2 (Hsa)
- avpr2c.S (arginine vasopressin receptor 2C, S homeolog): implicated via orthology, IEA based on AVPR2 (Hsa)

Identifier: DOID:0081060
Synonyms: NDI1; Nephrogenic Diabetes Insipidus 1; nephrogenic diabetes insipidus type 1; nephrogenic diabetes insipidus, type I; X-linked nephrogenic diabetes insipidus 1; XNDI
Parent terms: is a X-linked recessive disease; is a nephrogenic diabetes insipidus
